# decreased histone H2A phosphorylation during cellular response to camptothecin

Organism: Schizosaccharomyces pombe
Source: PomBase single-locus phenotype annotations

A cellular process phenotype observed in the vegetative growth phase of the life cycle in which histone H2A phosphorylation occurs to a lower extent than normal during a cellular response to camptothecin. All histone H2A phosphorylation may be affected, or phosphorylation of specific sites on histone H2A may be decreased.

Genes whose perturbation gives this phenotype (7):
- sin1 (MAP kinase-interacting protein Sin1): sin1delta (deletion, Western blot assay) PMID:38971312
- ste20 (target of rapamycin complex 2 subunit ste20): ste20delta (deletion, Western blot assay) PMID:38971312
- gad8 (serine/threonine protein kinase (AGC family) Gad8): gad8delta (deletion, Western blot assay) PMID:38971312
- rgp1 (protein sat1): rgp1delta (deletion, Western blot assay) PMID:38971312
- ryh1 (Rab family GTPase Ryh1): ryh1delta (deletion, Western blot assay) PMID:38971312
- tor1 (TORC2 serine/threonine protein kinase Tor1): tor1delta (deletion, Western blot assay) PMID:38971312
- ric1 (Rab-specific(Ryh1/Ypt6) Ric1-Rgp1 guanyl-nucleotide exchange factor subunit Ric1/Sat4): ric1delta (deletion, Western blot assay) PMID:38971312

Identifier: FYPO:0008378
Parent terms: is a decreased histone H2A phosphorylation during vegetative growth
